Organism: Homo sapiens
Source: Enrichr library Rare Diseases AutoRIF ARCHS4 Predictions
Set type: genes associated with a disease
Resource: https://amp.pharm.mssm.edu/geneshot/

Genes (200):
MINK1, ESYT2, NOP9, PPP1R9B, DGKZ, STAT5B, ZSWIM8, KLF16, TMC8, RASGRP2, RNF213, MSN, GNAI2, ARHGEF18, MLLT6, PRKCH, MED12, ATXN7L3, ATXN2L, STAT6, TMEM259, DOCK2, AKNA, CSNK1G2, DDX17,
FLNA, CYTH1, XAB2, CABIN1, NBEAL2, ESYT1, GAK, ISY1-RAB43, CIZ1, WDTC1, RP11-958N24.1, HIRA, TYK2, OGFR, DENND4B, DOCK8, NUMA1, INTS1, SART1, CLASRP, DCAF15, ZC3H7B, PHF19, SH3BP1, SEPTIN9,
TATDN2, NLRC5, KDM5C, CIC, CAPN15, MTA2, RAVER1, TAOK2, NDOR1, NEURL4, TBC1D2B, PACS1, FMNL1, NCR2, PPP6R1, PPP1R18, BTBD2, UBTF, PIEZO1, TGFB1, PRPF8, EEF2, TCF7, ARHGEF2, HDAC7,
SETD1B, NOP53, SZRD1, OTUD5, LDB1, SYMPK, RNF44, ILF3, USF2, STAT5A, GANAB, MAZ, PPM1F, KLF13, ETS1, WDR1, CARM1, UPF1, TRRAP, ZAP70, AKT1, LRCH4, PKD1P1, STRN4, BLTP2,
ARHGAP4, SKI, POLG, MED15, PRRC2A, CMTR1, SBF1, USP19, TNK2, PCNX3, U2AF2, FAM53B, PTBP1, ANAPC2, DIAPH1, ATP2A3, PBX2, DNM2, IL7R, PLEKHM2, SUN2, CARD11, TRIM28, ARHGAP45, MOGS,
CCAR2, RAPGEF1, NACC1, KDM2A, ZNF592, AXIN1, PKN1, RCC2, NCOR2, RXRB, CPSF1, EML3, BAZ2A, SNRNP70, SRCAP, CCDC88C, PHRF1, SF1, TLN1, GCN1, WDR81, MAPKAPK2, PRR12, NFKB1, GRK2,
GRK6, ADCY7, KMT2B, SYNGAP1, STAT3, ELF4, ZNF865, TRAPPC10, FBXL19, PBXIP1, NUP210, ARHGEF1, SF3A2, SEC16A, INPPL1, POLR2A, ATP8B2, LENG8, TCF3, HNRNPUL1, SBNO2, KDM3B, ABCC1, HCFC1, RASA3,
FURIN, GATAD2A, NOTCH1, ACIN1, POM121, REXO1, BAG6, CSK, HNRNPUL2, KHSRP, MYH9, HNRNPL, SCAF1, CLCN7, NCKAP1L, FBRS, TMC6, PTPN23, CNOT3, CHD3, UBR4, SUPT6H, MYO9B, CARMIL2, SRRM2

Gene set: Genoa syndrome
